Organism: Caenorhabditis elegans
Source: Alliance of Genome Resources disease annotations
Evidence codes: IEA electronic annotation; IMP mutant phenotype

Associated genes (8):
- acs-14 (4-coumarate--CoA ligase): implicated via orthology, IEA based on Acsbg1 (Mmu)
- cri-2 (Putative metalloproteinase inhibitor tag-225): marker via orthology, IEA based on TIMP1 (Hsa)
- K03B8.6 (uncharacterized protein): marker via orthology, IEA based on MMP9 (Hsa)
- pmp-1 (ABC transporter domain-containing protein): implicated via orthology, IEA based on PXA1 (Sce)
- pmp-2 (Peroxisomal Membrane Protein related): implicated via orthology, IEA based on PXA1 (Sce)
- pmp-4 (ABC transporter domain-containing protein): implicated, IMP PMID:32017990; IMP (ok396) PMID:33474532; IMP PMID:33474532 | implicated via orthology, IEA based on ABCD1 (Hsa), Abcd1 (Dme), Abcd1 (Mmu), PXA1 (Sce), PXA2 (Sce; IEA based on ABCD1 (Hsa)
- zmp-5 (Peptidase metallopeptidase domain-containing protein): marker via orthology, IEA based on MMP2 (Hsa); IEA based on MMP10 (Hsa)
- zmp-6 (Peptidase metallopeptidase domain-containing protein): marker via orthology, IEA based on MMP10 (Hsa)

Further genes annotated to more specific terms (7):
acox-1.5, acox-1.1, acox-1.3, acox-1.4, acox-1.6, prx-5, acox-1.2

Disease: adrenoleukodystrophy
A leukodystrophy that disrupts the breakdown of very-long-chain fatty acids resulting in progressive brain damage, failure of the adrenal glands and eventually death.
Identifier: DOID:10588
Synonyms: Addison disease and cerebral sclerosis; ALD; ALD (adrenoleukodystrophy); Bronze Schilder disease; diffuse sclerosis; Encephalitis periaxialis concentrica
Parent terms: is a X-linked recessive disease; is a leukodystrophy; is a Metabolic Brain Diseases, Inborn; is a X-Linked Intellectual Developmental Disorders; is a Adrenal Insufficiency; is a peroxisomal disease
Child terms with annotated genes: peroxisomal acyl-CoA oxidase deficiency (6); peroxisome biogenesis disorder 2B (1)
